Set: LCAD deficiency
Species: Homo sapiens
Database: Enrichr library Rare Diseases AutoRIF Gene Lists
Set type: genes associated with a disease
Resource: https://amp.pharm.mssm.edu/geneshot/

Genes (19):
SIRT3 SIRT1 TG SREBF1 SLC2A4 PPL AKT2 PBK UCP1 CPT1A ARC UCP2 TNF PGC PEMT TFAM ACADL LCT ACADVL
